Organism: Homo sapiens
Source: Enrichr library Rare Diseases GeneRIF Gene Lists
Set type: genes associated with a disease
Resource: https://www.ncbi.nlm.nih.gov/gene/about-generif

Genes (41):
- ABCD1 (ATP binding cassette subfamily D member 1)
- ABCD2 (ATP binding cassette subfamily D member 2)
- ABCD3 (ATP binding cassette subfamily D member 3)
- ABCD4 (ATP binding cassette subfamily D member 4)
- ACOX1 (acyl-CoA oxidase 1)
- ACSBG1 (acyl-CoA synthetase bubblegum family member 1)
- ACSBG2 (acyl-CoA synthetase bubblegum family member 2)
- ADM (adrenomedullin)
- BCAP31 (B cell receptor associated protein 31)
- CBS (cystathionine beta-synthase)
- CHIT1 (chitinase 1)
- CTNNB1 (catenin beta 1)
- DACH2 (dachshund family transcription factor 2)
- DHFR (dihydrofolate reductase)
- EIF2B2 (eukaryotic translation initiation factor 2B subunit beta)
- ELOVL1 (ELOVL fatty acid elongase 1)
- F8 (coagulation factor VIII)
- MIR196A1 (microRNA 196a-1)
- MTHFR (methylenetetrahydrofolate reductase)
- MTR (5-methyltetrahydrofolate-homocysteine methyltransferase)
- MTRR (5-methyltetrahydrofolate-homocysteine methyltransferase reductase)
- NLRP3 (NLR family pyrin domain containing 3)
- NR0B1 (nuclear receptor subfamily 0 group B member 1)
- NR1H3 (nuclear receptor subfamily 1 group H member 3)
- NR5A1 (nuclear receptor subfamily 5 group A member 1)
- PEX1 (peroxisomal biogenesis factor 1)
- PEX12 (peroxisomal biogenesis factor 12)
- PEX13 (peroxisomal biogenesis factor 13)
- PEX19 (peroxisomal biogenesis factor 19)
- PEX26 (peroxisomal biogenesis factor 26)
- PEX6 (peroxisomal biogenesis factor 6)
- POMC (proopiomelanocortin)
- PRKAA1 (protein kinase AMP-activated catalytic subunit alpha 1)
- S100B (S100 calcium binding protein B)
- SLC6A8 (solute carrier family 6 member 8)
- SNCA (synuclein alpha)
- SNCB (synuclein beta)
- SOD2 (superoxide dismutase 2)
- SRD5A2 (steroid 5 alpha-reductase 2)
- SREBF1 (sterol regulatory element binding transcription factor 1)
- TCF7L2 (transcription factor 7 like 2)

Gene set: Adrenomyeloneuropathy
